# resistance to chemicals: decreased (floxuridine)

Organism: Saccharomyces cerevisiae S288C
Source: Saccharomyces Genome Database phenotype annotations

Genes whose perturbation gives this phenotype (60):
- AGX1 (alanine--glyoxylate transaminase): null, heterozygous diploid, systematic mutation set PMID:14718172
- ALD2 (aldehyde dehydrogenase (NAD(+)) ALD2): null, heterozygous diploid, systematic mutation set PMID:14718172
- ARV1 (sterol homeostasis protein ARV1): null, heterozygous diploid, systematic mutation set PMID:14718172
- BUD27 (prefoldin-like protein): null, heterozygous diploid, systematic mutation set PMID:14718172
- CDC12 (septin CDC12): null, heterozygous diploid, systematic mutation set PMID:14718172
- CDC21 (thymidylate synthase): null, heterozygous diploid, systematic mutation set PMID:14718172
- COX7 (cytochrome c oxidase subunit VII): null, heterozygous diploid, systematic mutation set PMID:14718172
- DAK2 (dihydroxyacetone kinase): null, heterozygous diploid, systematic mutation set PMID:14718172
- DIS3 (exosome catalytic subunit DIS3): null, heterozygous diploid, systematic mutation set PMID:14718172
- DOP1 (Dop1p): null, heterozygous diploid, systematic mutation set PMID:14718172
- ENT2 (epsin): null, heterozygous diploid, systematic mutation set PMID:14718172
- ERG24 (delta(14)-sterol reductase): null, heterozygous diploid, systematic mutation set PMID:14718172
- FMP30 (N-acetylphosphatidylethanolamine-hydrolyzing phospholipase D): null, heterozygous diploid, systematic mutation set PMID:14718172
- GLD1 (Gld1p): null, heterozygous diploid, systematic mutation set PMID:14718172
- GPM1 (phosphoglycerate mutase GPM1): null, heterozygous diploid, systematic mutation set PMID:14718172
- GTO1 (omega-class glutathione transferase): null, heterozygous diploid, systematic mutation set PMID:14718172
- GYP8 (GTPase-activating protein GYP8): null, heterozygous diploid, systematic mutation set PMID:14718172
- HAC1 (transcription factor HAC1): null, heterozygous diploid, systematic mutation set PMID:14718172
- HMS1 (Hms1p): null, heterozygous diploid, systematic mutation set PMID:14718172
- HOF1 (formin-binding protein HOF1): null, heterozygous diploid, systematic mutation set PMID:14718172
- LCL1 (Lcl1p): null, heterozygous diploid, systematic mutation set PMID:14718172
- LDO16 (Ldo16p): null, heterozygous diploid, systematic mutation set PMID:14718172
- LSB1 (Lsb1p): null, heterozygous diploid, systematic mutation set PMID:14718172
- LYS4 (homoaconitate hydratase LYS4): null, heterozygous diploid, systematic mutation set PMID:14718172
- MEI5 (Mei5p): null, heterozygous diploid, systematic mutation set PMID:14718172
- MRP8 (Mrp8p): null, heterozygous diploid, systematic mutation set PMID:14718172
- MRPL13 (mitochondrial 54S ribosomal protein mL50 MRPL13): null, heterozygous diploid, systematic mutation set PMID:14718172
- NDT80 (transcription factor NDT80): null, heterozygous diploid, systematic mutation set PMID:14718172
- NIP7 (ribosome biosynthesis protein NIP7): null, heterozygous diploid, systematic mutation set PMID:14718172
- NOP4 (mRNA-binding ribosome biosynthesis protein NOP4): null, heterozygous diploid, systematic mutation set PMID:14718172
- PDS1 (securin): null, heterozygous diploid, systematic mutation set PMID:14718172
- PET112 (glutamyl-tRNA(Gln) amidotransferase subunit PET112): null, heterozygous diploid, systematic mutation set PMID:14718172
- PFS2 (cleavage polyadenylation factor subunit PFS2): null, heterozygous diploid, systematic mutation set PMID:14718172
- PIM1 (ATP-dependent Lon protease PIM1): null, heterozygous diploid, systematic mutation set PMID:14718172
- PRE9 (proteasome core particle subunit alpha 3): null, heterozygous diploid, systematic mutation set PMID:14718172
- PRT1 (translation initiation factor eIF3 core subunit b): null, heterozygous diploid, systematic mutation set PMID:14718172
- RAD34 (Rad34p): null, heterozygous diploid, systematic mutation set PMID:14718172
- RIM21 (Rim21p): null, heterozygous diploid, systematic mutation set PMID:14718172
- RRP46 (exosome non-catalytic core subunit RRP46): null, heterozygous diploid, systematic mutation set PMID:14718172
- RRP6 (exosome nuclease subunit RRP6): null, heterozygous diploid, systematic mutation set PMID:14718172
- RSB1 (phospholipid-translocating ATPase RSB1): null, heterozygous diploid, systematic mutation set PMID:14718172
- SKI6 (exosome non-catalytic core subunit SKI6): null, heterozygous diploid, systematic mutation set PMID:14718172
- SPL2 (Spl2p): null, heterozygous diploid, systematic mutation set PMID:14718172
- SPO75 (Spo75p): null, heterozygous diploid, systematic mutation set PMID:14718172
- SSF1 (rRNA-binding ribosome biosynthesis protein): null, heterozygous diploid, systematic mutation set PMID:14718172
- TEA1 (Tea1p): null, heterozygous diploid, systematic mutation set PMID:14718172
- TGS1 (RNA methyltransferase): null, heterozygous diploid, systematic mutation set PMID:14718172
- TRI1 (Tri1p): null, heterozygous diploid, systematic mutation set PMID:14718172
- UBA1 (E1 ubiquitin-activating protein UBA1): null, heterozygous diploid, systematic mutation set PMID:14718172
- VHS3 (phosphopantothenoylcysteine decarboxylase complex subunit VHS3): null, heterozygous diploid, systematic mutation set PMID:14718172
- YDR102C (uncharacterized protein): null, heterozygous diploid, systematic mutation set PMID:14718172
- YDR124W (uncharacterized protein): null, heterozygous diploid, systematic mutation set PMID:14718172
- YIG1 (Yig1p): null, heterozygous diploid, systematic mutation set PMID:14718172
- YIL086C (uncharacterized protein): null, heterozygous diploid, systematic mutation set PMID:14718172
- YKL169C: null, heterozygous diploid, systematic mutation set PMID:14718172
- YLR217W: null, heterozygous diploid, systematic mutation set PMID:14718172
- YLR366W: null, heterozygous diploid, systematic mutation set PMID:14718172
- YMR141C (uncharacterized protein): null, heterozygous diploid, systematic mutation set PMID:14718172
- YPL044C: null, heterozygous diploid, systematic mutation set PMID:14718172
- YPL199C (Smr domain-containing protein): null, heterozygous diploid, systematic mutation set PMID:14718172

Parent terms: is a resistance to chemicals: decreased
